RUNX2 Regulates Bone Development R-HSA-8941326
Homo sapiens, Enrichr library Reactome 2022

Set type: genes taking part in a curated pathway
Resource: https://reactome.org/download-data

Genes (31):
GLI3, BGLAP, YAP1, ABL1, SMAD6, WWTR1, MAPK1, YES1, SRC, SP7, GATD3, SMAD4, CBFB, IHH, AREG, HDAC3, GLI2, UCMA, MAPK3, ZNF521, RB1, HEY2, SMAD1, HEY1, SATB2,
MAF, HDAC6, RBM14-RBM4, RUNX2, HDAC4, COL1A1
